Organism: Homo sapiens
Source: Enrichr library Rummagene transcription factors
Set type: gene sets mined from supplementary tables of open-access papers
Resource: https://rummagene.com/

Genes (154):
NANOGP8, TAGLN2, TPX2, FOSL1, PERP, ADD3, SMAD6, MOS, ANXA2, TFDP1, CALU, MRPL46, MCL1, CENPF, CEBPB, SLC2A1, ACP2, GRB2, CTSH, CCNG1, PSEN2, GSTP1, MELK, CD70, CDK1,
H2AZ1, NAMPT, KPNB1, GTF2H1, RRM1, AEN, NID2, RPS6KB1, HADHB, FYN, SOCS2, USP9X, HJURP, RRM2B, MYO6, CTSK, PDGFA, HADHA, PSMD8, GSN, GPX1, TDP2, PPARD, FKBP4, TFAM,
ASS1, PCMT1, ANXA1, LPP, IL6, PACSIN1, FHL2, LGALS3, PCBP4, MKI67, PBK, DNAJA2, IRF5, MTDH, APOE, GPX3, SNX5, CDC20, HSP90AA4P, ASXL1, GLUL, ALDH9A1, PARK7, SOD2, PRDX3,
PSMD12, MCM7, POLR3E, MYBL1, HNRNPA2B1, SRSF3, HADH, CP, ATAD2, COPB1, GSR, PHLDA1, RPSA2, HSPA8, HMGN2, KRT8, TOB1, HSPD1, ECPAS, SESN2, CAPNS1, RPSA, MSH2, HDAC3, RB1,
DDR1, PHLDA3, NANOGP1, ANXA6, KRT18, IGFBP7, HMGB1, RPS27L, DNMT1, VIM, PSAP, STEAP3, XPC, TFDP3, NANOG, AURKA, FKBP6, IER3, NECTIN3, DSN1, PTPRA, ACTB, ACADVL, NFKBIA, ANXA8L1,
CYP1A1, PDIA6, RRM2, CCNA2, CRYAB, SCP2, PRIM1, RALY, PPIC, UBL3, GAPDH, PMS2, NPM1, TNFRSF9, PPT1, FKBP3, HSP90AA1, CAND1, ANXA2P2, NARS1, ZFP36L1, ACAA2, G6PD, FERMT2, UNG,
GLS2, TFPI2, ANXA8, CCNB1IP1

Gene list: PMC3954727-pone.0091728.s004.xlsx-Dataset S4-TP53 Regulation Targets TP53
Study: PMC3954727
